Organism: Mus musculus
Source: Rat Genome Database disease ontology annotations
Evidence codes: IAGP association of genotype and phenotype; ISO sequence orthology

Genes annotated directly (1):
- Aff3 (AF4/FMR2 family, member 3): IAGP from MouseDO; ISO from OMIM; ISO from ClinVar PMID:25741868

Disease: KINSSHIP syndrome
A syndrome characterized by developmental delay, impaired intellectual development, seizures, mesomelic dysplasia, dysmorphic facial features, horseshoe or hypoplastic kidney, and failure to thrive that has material basis in heterozygous mutation in the AFF3 gene on chromosome 2q11.2.
Identifier: DOID:0112383
Synonyms: AFF3-RELATED CONDITION; horseshoe KIdney, Nievergelt/Savarirayan mesomelic dysplasia, Seizures, Hypertrichosis, impaired Intellectual development, Pulmonary involvement; KINS; MESOMELIC DYSPLASIA, AFF3-RELATED; MESOMELIC DYSPLASIA, STEICHEN-GERSDORF TYPE
Parent terms: is a autosomal dominant disease; is a intellectual disability; is a epilepsy; is a syndrome; is a Developmental Disabilities; is a Mesomelic Dysplasia
